Disease: corpus callosum agenesis-intellectual disability-coloboma-micrognathia syndrome
Species: Danio rerio
Database: Alliance of Genome Resources disease annotations
Description: A syndromic X-linked intellectual disability characterized by agenesis of the corpus callosum, intellectual disability, ocular coloboma, micrognathia, sensorineural hearing loss, skeletal anomalies, and short stature that has material basis in mutation in the IGBP1 gene on chromosome Xq13.1.
Identifier: DOID:0060816
Synonyms: agenesis of corpus callosum with impaired intellectual development, ocular coloboma, and micrognathia; agenesis of corpus callosum with mental retardation, ocular coloboma and micrognathia; Graham-Cox syndrome; IGBP1-related condition; MENTAL RETARDATION, X-LINKED, SYNDROMIC 28; MRXS28
Parent terms: is a syndromic X-linked intellectual disability; is a coloboma; is a Agenesis of Corpus Callosum; is a Micrognathism
Evidence codes: IEA electronic annotation

Associated genes (1):
- igbp1 (immunoglobulin binding protein 1): implicated via orthology, IEA based on IGBP1 (Hsa)
